Organism: Homo sapiens
Source: Alliance of Genome Resources disease annotations
Evidence codes: IAGP association of genotype and phenotype; IEA electronic annotation

Associated genes (1):
- CTPS1 (CTP synthase 1): implicated, IAGP | implicated via orthology, IEA based on Ctps1 (Mmu)

Disease: immunodeficiency 24
A severe combined immunodeficiency characterized by impaired proliferation of activated T and B cells in response to antigen receptor-mediated activation that has material basis in homozygous or compound heterozygous mutation in the CTPS1 gene on chromosome 1p34.2.
Identifier: DOID:0111938
Synonyms: COMBINED IMMUNODEFICIENCY DUE TO CTPS1 DEFICIENCY; CTPS1-RELATED CONDITION; IMD24; SCID due to CTPS1 deficiency; severe combined immunodeficiency due to CTPS1 deficiency
Parent terms: is a autosomal recessive disease; is a severe combined immunodeficiency
